Organism: Homo sapiens
Source: Harmonizome dataset Pathway Commons Protein-Protein Interactions
Set type: interacting protein
Association: protein-protein associations from low-throughput or high-throughput protein-protein interaction data
Measurement: association by data aggregation

Genes (7):
NCOA3, NRIP1, DPF2, SP1, NCOA2, PRKN, UBC

Set: ESRRB
estrogen-related receptor beta. This gene encodes a protein with similarity to the estrogen receptor. Its function is unknown; however, a similar protein in mouse plays an essential role in placental development. [provided by RefSeq, Jul 2008] (NCBI Entrez Gene Database, 2103)
Link: http://www.ncbi.nlm.nih.gov/gene/2103
